GO term: multivesicular body-lysosome fusion
Species: Canis lupus familiaris
Database: Gene Ontology annotations
Description: The organelle membrane fusion process in which the membrane of a multivesicular body fuses with a lysosome to create a hybrid organelle.
Identifier: GO:0061763
Synonyms: fusion of multivesicular body to lysosome; fusion of MVB to lysosome; MVB-lysosome fusion
Parent terms: is a vesicle fusion; is a lysosomal membrane organization; part of endosome to lysosome transport via multivesicular body sorting pathway
Aspect: biological process
Evidence codes: IEA electronic annotation

Genes annotated directly (2):
- CHMP3 (charged multivesicular body protein 3): involved in, IEA
- RUFY4 (RUN and FYVE domain containing 4): involved in, IEA
